GO term: steryl-beta-glucosidase activity
Species: Rattus norvegicus
Database: Gene Ontology annotations
Description: Catalysis of the reaction: cholesteryl-beta-D-glucoside + H2O = D-glucose + cholesterol.
Identifier: GO:0050295
Synonyms: steryl-b-glucosidase activity
Parent terms: is a beta-glucosidase activity
Aspect: molecular function
Evidence codes: IEA electronic annotation; ISO sequence orthology; ISS sequence or structural similarity

Genes annotated directly (2):
- Gba1 (glucosylceramidase beta 1): enables, IEA; ISO
- Gba2 (glucosylceramidase beta 2): enables, ISS; IEA; ISO
